Disease: mosaic variegated aneuploidy syndrome 4
Species: Xenopus laevis
Database: Alliance of Genome Resources disease annotations
Description: A mosaic variegated aneuploidy syndrome that is characterized by mosaic aneuploidy, patients have microcephaly, mild developmental delay, and mild maculopathy and that has material basis in compound heterozygous mutation in the CENATAC gene on chromosome 11q23.
Identifier: DOID:0060981
Synonyms: MVA4
Parent terms: is a autosomal recessive disease; is a mosaic variegated aneuploidy syndrome
Evidence codes: IEA electronic annotation

Associated genes (1):
- cenatac.S (centrosomal AT-AC 4 S homeolog): implicated via orthology, IEA based on CENATAC (Hsa)
